GO term: 1-phosphatidylinositol 4-kinase activity
Species: Xenopus tropicalis
Database: Gene Ontology annotations
Description: Catalysis of the reaction: a 1-phosphatidyl-1D-myo-inositol + ATP = a 1-phosphatidyl-1D-myo-inositol 4-phosphate + ADP + H+.
Identifier: GO:0004430
Synonyms: phosphatidylinositol 4-kinase activity; PI 4-kinase activity; PI4-kinase activity; PI4K; PI4K-alpha activity; PtdIns-4-kinase activity
Parent terms: is a phosphatidylinositol kinase activity
Aspect: molecular function
Evidence codes: IBA biological aspect of ancestor; IEA electronic annotation; ISS sequence or structural similarity

Genes annotated directly (4):
- pi4k2a (phosphatidylinositol 4-kinase type 2 alpha): enables, IEA; ISS; IBA
- pi4k2b (phosphatidylinositol 4-kinase type 2 beta): enables, IEA; ISS; IBA
- pi4ka (phosphatidylinositol 4-kinase, catalytic, alpha): enables, IEA; IBA
- pi4kb (phosphatidylinositol 4-kinase, catalytic, beta): enables, IEA; ISS; IBA
